# gamma-tubulin binding

Organism: Homo sapiens
Source: Harmonizome dataset GO Molecular Function Annotations 2015
Set type: molecular function

Interacting selectively and non-covalently with the microtubule constituent protein gamma-tubulin. (Gene Ontology, GO_0043015)

Genes (18):
B9D2 BLOC1S2 BRCA2 BRSK1 CEP57 CEP57L1 CIMAP3 DIXDC1 FEZ1 MARK4 NDN NDRG1 OFD1 RAB11FIP5 RACGAP1 RAD51D SPATC1 TUBGCP3

Link: http://amigo.geneontology.org/amigo/term/GO:0043015
